DNA methylation-dependent constitutive heterochromatin formation
Arabidopsis thaliana, Gene Ontology annotations

Formation of constitutive heterochromatin by a pathway that includes methylation of genomic DNA such as CpG islands.

Identifier: GO:0006346
Synonyms: DNA methylation-dependent heterochromatin assembly; DNA methylation-dependent heterochromatin formation
Parent terms: is a constitutive heterochromatin formation
Child terms with annotated genes: gene silencing by siRNA-directed DNA methylation (56)
Aspect: biological process
Evidence codes: IBA biological aspect of ancestor; IDA direct assay; IEP expression pattern; IMP mutant phenotype

Genes annotated directly (12):
- AT1G09320 (agenet domain-containing protein): involved in, IMP PMID:30382101; IBA
- AT1G54440 (Polynucleotidyl transferase, ribonuclease H fold protein with HRDC domain-containing protein): acts upstream of or within, IMP PMID:24726328
- ATMS1 (Cobalamin-independent synthase family protein): acts upstream of or within, IMP PMID:31331996
- CHR1 (chromatin remodeling 1): acts upstream of or within, IMP PMID:9620857
- CMT3 (chromomethylase 3): involved in, IDA PMID:26798133
- DRD1 (SNF2 domain-containing protein / helicase domain-containing protein): involved in, IMP PMID:16741558
- DRM1 (domains rearranged methylase 1): acts upstream of or within, IMP PMID:12121623 | involved in, IMP PMID:12121623
- DRM2 (domains rearranged methyltransferase 2): involved in, IMP PMID:12121623
- emb1220 (pre-mRNA processing ribonucleoprotein binding region-containing protein): acts upstream of or within, IMP PMID:25684655
- FIS2 (VEFS-Box of polycomb protein): acts upstream of or within, IEP PMID:16648367 | involved in, IBA
- HOG1 (S-adenosyl-L-homocysteine hydrolase): acts upstream of or within, IMP PMID:15659630
- SHH1 (SAWADEE HOMEODOMAIN protein): acts upstream of or within, IMP PMID:22064704 | involved in, IBA

Genes annotated directly: involved in, IBA (4):
AT4G16810 EMF2 VRN2 AT3G06520

Further genes annotated to more specific terms (54):
AGO4 AGO6 AT1G11100 AT1G28060 AT1G49590 AT1G50410 AT1G62970 AT2G16490 AT3G20010 AT3G29375 AT3G31900 AT3G32280 AT3G32330 AT3G54760 AT4G01180 AT4G01780 AT4G24970 AT5G09540 AT5G11470 AT5G35910 AT5G50780 AT5G59390 chr31 CHR34 CHR38
CHR40 CHR42 DMS11 DMS3 DRM3 EDA16 EIP9 EMB2770 FDM1 FDM2 FDM3 FDM4 FDM5 FVE IBM1 IDN2 KTF1 MET1 NERD NRPB9B NRPD2A RDM1 RDM4 ROS4 SUVH2
SUVH9 SUVR1 SUVR2 SUVR4
